Organism: Mus musculus
Source: MSigDB 2026.2.Mm, GO biological process

Members (27):
Cabp1, Cacna1a, Cacna1f, Cacna2d1, Cacnb2, Cacnb3, Cacnb4, Calm1, Calm3, Cbarp, Dysf, Ehd3, Fgf14, Fmr1, Gpr35, Hpca, Kcne1, Kcne2, Kcne3, Map3k7, Nipsnap2, Oprl1, S100a1, Snap25, Stac,
Stac2, Stac3

Set: GOBP_REGULATION_OF_VOLTAGE_GATED_CALCIUM_CHANNEL_ACTIVITY
regulation of voltage-gated calcium channel activity
Exact source: GO:1901385
